Organism: Mus musculus
Source: Gene Ontology annotations
Aspect: biological process
Evidence codes: IEA electronic annotation; ISO sequence orthology

Genes annotated directly (3):
- Pdcd6ip (programmed cell death 6 interacting protein): involved in, ISO
- Tsg101 (tumor susceptibility gene 101): involved in, IEA; ISO
- Stam (signal transducing adaptor molecule (SH3 domain and ITAM motif) 1): involved in, IEA; ISO

Further genes annotated to more specific terms (3):
- Sdc1 (syndecan 1)
- Sdc4 (syndecan 4)
- Sdcbp (syndecan binding protein)

GO term: regulation of extracellular exosome assembly
Any process that modulates the frequency, rate or extent of extracellular vesicular exosome assembly.
Identifier: GO:1903551
Synonyms: regulation of extracellular vesicular exosome assembly
Parent terms: is a regulation of organelle assembly
Regulates: regulates extracellular exosome assembly
Child terms with annotated genes: positive regulation of extracellular exosome assembly (4)
